Organism: Mus musculus
Source: miEAA, GO Annotations indirect mature

microRNAs (2):
- mmu-miR-324-3p
- mmu-miR-9-5p

microRNA set: TSC1-TSC2 complex (GO:0033596)
